parapineal organ
Danio rerio, FishEnrichr library Anatomy GeneRIF

Set type: genes linked to the term through PubMed papers that mention both

Genes (11):
- 192346
- bsx (brain specific homeobox)
- fgf8a (fibroblast growth factor 8a)
- med12 (mediator complex subunit 12)
- noto (notochord homeobox)
- nrp1a (neuropilin 1a)
- pitx2 (paired-like homeodomain 2)
- sec61a1a (SEC61 translocon subunit alpha 1a)
- sema3d (sema domain, immunoglobulin domain (Ig), short basic domain, secreted, (semaphorin) 3D)
- sox2 (SRY-box transcription factor 2)
- tbx2b (T-box transcription factor 2b)
